GO Biological Process Annotations 2025
Organism: Homo sapiens
Source: Harmonizome
curated annotations of genes with biological processes

intracellular nitric oxide homeostasis: CAV1
Wnt receptor catabolic process: RNF43, ZNRF3
  The chemical reactions and pathways resulting in the breakdown of a Wnt receptor. Internalized Wnt receptors can be recycled to the plasma membrane or sorted to lysosomes for protein degradation. (Gene Ontology, GO_0038018)
response to sodium dodecyl sulfate: ZNF16
  Any process that results in a change in state or activity of a cell or an organism (in terms of movement, secretion, enzyme production, gene expression, etc.) as a result of a sodium dodecyl sulfate (SDS) stimulus. (Gene Ontology, GO_0072706)
protein-FAD linkage: SDHAF2
  The formation of a linkage between a protein amino acid and flavin-adenine dinucleotide (FAD). (Gene Ontology, GO_0018293)
negative regulation of myoblast proliferation: MSTN
  Any process that stops, prevents or reduces the frequency, rate or extent of myoblast proliferation. (Gene Ontology, GO_2000818)
positive regulation of protein autoubiquitination: LRRK2, MTA1, RBX1
  Any process that activates or increases the frequency, rate or extent of protein autoubiquitination. (Gene Ontology, GO_1902499)
reductive iron assimilation: CYBRD1
G protein-coupled receptor catabolic process: BECN2, GPRASP1
negative regulation of phospholipid efflux: APOE
phylloquinone metabolic process: CYP4F11, CYP4F12, CYP4F2, CYP4F3, CYP4F8
  The chemical reactions and pathways involving phylloquinone, a quinone-derived compound synthesized by green plants. Phylloquinone has vitamin K activity and is known as vitamin K1. (Gene Ontology, GO_0042374)
response to cobalt ion: BNIP3, D2HGDH, TIGAR
  Any process that results in a change in state or activity of a cell or an organism (in terms of movement, secretion, enzyme production, gene expression, etc.) as a result of a cobalt ion stimulus. (Gene Ontology, GO_0032025)
release of matrix enzymes from mitochondria: BAX
  The process in which enzymes, such as aspartate aminotransferase, are enabled to move from the mitochondrial matrix into the cytosol, as part of the apoptotic process. (Gene Ontology, GO_0032976)
labyrinthine layer morphogenesis: BMP5, BMP7, FGFR2, WNT7B
  The process in which the labyrinthine layer of the placenta is generated and organized. (Gene Ontology, GO_0060713)
regulation of nucleobase-containing compound metabolic process: NOVA2, SYNGAP1
  Any cellular process that modulates the frequency, rate or extent of the chemical reactions and pathways involving nucleobases, nucleosides, nucleotides and nucleic acids. (Gene Ontology, GO_0019219)
brain renin-angiotensin system: ACE2
  The process in which an angiotensin-mediated signaling system present in the brain regulates the force with which blood passes through the circulatory system. (Gene Ontology, GO_0002035)
melanin metabolic process: CITED1, OCA2, PARD3, TRPC1, TYR, TYRP1
  The chemical reactions and pathways involving melanins, pigments largely of animal origin. High molecular weight polymers of indole quinone, they are irregular polymeric structures and are divided into three groups: allomelanins in the plant kingdom and eumelanins and phaeomelanins in the animal kingdom. (Gene Ontology, GO_0006582)
metanephric mesangial cell differentiation: CD34
  The process in which relatively unspecialized cells acquire specialized structural and/or functional features that characterize the mesangial cells of the metanephros as it progresses from its formation to the mature state. (Gene Ontology, GO_0072209)
protein geranylgeranylation: CHML, FNTA, MPZ, PGGT1B, RABGGTA, RABGGTB
  The covalent attachment of a geranylgeranyl group to a protein. (Gene Ontology, GO_0018344)
isoleucine biosynthetic process: HACL2
  The chemical reactions and pathways resulting in the formation of isoleucine, (2R*,3R*)-2-amino-3-methylpentanoic acid. (Gene Ontology, GO_0009097)
pyridoxal phosphate biosynthetic process: PDXK, PNPO
  The chemical reactions and pathways resulting in the formation of pyridoxal phosphate, pyridoxal phosphorylated at the hydroxymethyl group of C-5, the active form of vitamin B6. (Gene Ontology, GO_0042823)
L-methionine biosynthetic process: BHMT, BHMT2
  The chemical reactions and pathways resulting in the formation of L-methionine, the L-enantiomer of (2S)-2-amino-4-(methylsulfanyl)butanoic acid. (Gene Ontology, GO_0071265)
negative regulation of megakaryocyte differentiation: CIB1, H4C15, MYB, PF4, PRMT1
  Any process that stops, prevents, or reduces the frequency, rate or extent of megakaryocyte differentiation. (Gene Ontology, GO_0045653)
ventricular compact myocardium morphogenesis: BMPR1A, DSPP, LRP2, NOG, TGFBR1, TGFBR3
  The process in which the anatomical structures of the compact cardiac ventricle muscle are generated and organized. (Gene Ontology, GO_0003223)
regulation of ATP citrate synthase activity: PHPT1
  Any process that modulates the frequency, rate or extent of ATP citrate synthase activity. (Gene Ontology, GO_2000983)
positive regulation of aldosterone metabolic process: BMP6, WNT4
  Any process that activates or increases the frequency, rate or extent of the chemical reactions and pathways involving aldosterone. (Gene Ontology, GO_0032346)
regulation of non-motile cilium assembly: CEP135, HAP1, MAP4, SEPTIN7, SEPTIN9, WRAP73
histidine transport: SLC15A4, SLC38A3, SLC3A2, SLC7A5
  The directed movement of histidine, 2-amino-3-(1H-imidazol-4-yl)propanoic acid, into, out of or within a cell, or between cells, by means of some agent such as a transporter or pore. (Gene Ontology, GO_0015817)
neuropilin signaling pathway: ABL1, CDC42, NRP1, VEGFA
  A series of molecular signals initiated by the binding of an extracellular ligand to an neuropilin protein on the surface of a target cell, followed by transmission of the signal, and ending with regulation of a downstream cellular process, e.g. transcription. (Gene Ontology, GO_0038189)
vascular endothelial cell proliferation: TGFBR1
negative regulation of intestinal absorption: HAMP
